Organism: Homo sapiens
Source: PANTHER Pathway, Enrichment Map gene sets

Genes (10):
- ADAT2 (adenosine deaminase tRNA specific 2)
- NME2 (NME/NM23 nucleoside diphosphate kinase 2)
- NME3 (NME/NM23 nucleoside diphosphate kinase 3)
- NME4 (NME/NM23 nucleoside diphosphate kinase 4)
- UCK1 (uridine-cytidine kinase 1)
- UCK2 (uridine-cytidine kinase 2)
- UCKL1 (uridine-cytidine kinase 1 like 1)
- UPP1 (uridine phosphorylase 1)
- UPP2 (uridine phosphorylase 2)
- UPRT (uracil phosphoribosyltransferase homolog)

Pathway: Salvage pyrimidine ribonucleotides
Identifier: P02775
